# anterior/posterior axis specification, embryo

Organism: Rattus norvegicus
Source: Gene Ontology annotations
Aspect: biological process
Evidence codes: IEA electronic annotation; ISO sequence orthology; ISS sequence or structural similarity

The specification of the anterior/posterior axis of the embryo by the products of genes expressed maternally and genes expressed in the zygote.

Genes annotated directly (7):
- Cripto (cripto, EGF-CFC family member): acts upstream of or within, ISO
- Frs2 (fibroblast growth factor receptor substrate 2): acts upstream of or within, ISO
- Fzd5 (frizzled class receptor 5): involved in, ISO
- Tasor (transcription activation suppressor): involved in, IEA; ISO
- Tbx3 (T-box transcription factor 3): involved in, ISS; IEA; ISO
- Tcf7l1 (transcription factor 7 like 1): acts upstream of or within, ISO
- Wnt5a (Wnt family member 5A): involved in, ISO

Further genes annotated to more specific terms (11):
- LOC100360522 (ribosomal protein P1-like)
- Nckap1 (NCK-associated protein 1)
- Neurog1 (neurogenin 1)
- Pcsk6 (proprotein convertase subtilisin/kexin type 6)
- Pld6 (phospholipase D family, member 6)
- Rplp1 (ribosomal protein lateral stalk subunit P1)
- Tdrd5 (tudor domain containing 5)
- Tdrd6 (tudor domain containing 6)
- Tdrd7 (tudor domain containing 7)
- Tifab (TIFA inhibitor)
- Wt1 (WT1 transcription factor)

Identifier: GO:0008595
Parent terms: is a embryonic axis specification; is a anterior/posterior axis specification; part of tripartite regional subdivision
Child terms with annotated genes: zygotic determination of anterior/posterior axis, embryo (7); maternal determination of anterior/posterior axis, embryo (4)
